# AIRE (autoimmune regulator)

Organism: Homo sapiens
Source: TFLink, small-scale evidence

Targets (1):
- CHRNA1 (cholinergic receptor nicotinic alpha 1 subunit): inferred by curator [TRRUST]; PMID 17687331, 29087512
